# regulation of endothelial cell differentiation

Organism: Homo sapiens
Source: miEAA, miRPathDB GO Biological process mature

microRNAs (8):
hsa-miR-381-3p, hsa-miR-148a-3p, hsa-miR-300, hsa-miR-200c-3p, hsa-miR-203a-3p, hsa-miR-135a-5p, hsa-miR-144-5p, hsa-miR-200b-3p
